Organism: Homo sapiens
Source: ChEA3 tissue library, circulatory
Content: genes co-expressed with the factor in samples of this tissue

Co-expressed genes (300):
BAZ2B, ZNF280D, ATAD2B, ZBTB44, PHIP, ICE2, DCP2, VPS13C, FAM241A, TASOR, NEDD4, ORC4, UBN2, FCHO2, TRDMT1, PDS5B, MIPOL1, KPNA5, CFAP54, RPAP2, ODF2L, DDX17, ZBTB37, CREB1, NOPCHAP1,
SMAD2, SFT2D2, BLOC1S6, ZFP14, SLF2, ZNF638, ANKRD36BP2, WDPCP, ARL5A, LRIG2, POU2F1, ATP9B, CYSLTR1, ARID1B, ZMYM2, PTAR1, MBD5, OPHN1, ZNF37A, PUS7L, SHPRH, SHISA9, EPB41L4A, INTU, CLN5,
CLASP2, SMAD4, KIAA1328, ZSCAN30, PPIP5K2, ZNF75D, ARID2, ATF7IP, LNPEP, ZNF235, NXNL2, FAM135A, HMBOX1, USP33, POU5F2, FRK, DENND6A, EYS, TCF4, THUMPD1, FCRL5, MBTD1, CTDSPL2, ZNF254, ATP10B,
LCORL, TAOK1, TAC4, TPH2, NFIA, ZNF264, CCDC122, TRAPPC3L, ZC3H11A, NFIB, PGBD2, SOX5, PCM1, HAPSTR1, RP11-749H20.3, PTPN4, ZNF480, NUDT16L2P, EPPIN, CFAP69, USF3, ZNF445, CYP46A1, EFCAB13, PCCA,
PARP15, APOL4, NFAT5, ZC3H11D, FRYL, DICER1, ZNF233, HTN1, FNTA, RP11-124L9.1, FGF13, TMEM45A, TIGD1, SPTLC3, MORC4, CPLANE1, ZNF708, ZNF510, ZNF471, NHLRC2, DDHD1, CASD1, RP11-646I6.3, AP002962.1, ABO,
FAM228B, BPTF, PHC3, CCDC169, PIAS1, ZFYVE16, CHD9, ASB4, CCDC125, FSIP2, DGKH, XRCC2, KANSL1L, PCDHA4, RP11-1023L17.1, SCAF11, POTEC, EFHC1, AGO3, TMEM212, CBR4, ZNF347, ATP8A1, RP11-124L9.2, TRIM33,
PLEKHA1, SPATA6L, ZDHHC15, FBXO15, SP1, RBM12B, ASTN2, SZT2, TEX35, RIF1, MBNL3, DYRK1A, TBC1D8B, ATE1, NUFIP2, LINC02898, MAPK8, INO80D, KLF8, MATR3, RCOR3, CFLAR, CYP4F11, STK33, ITSN2,
ZNF670-ZNF695, DNAJB14, ERVW-1, TTC7B, ARHGEF6, ZDHHC21, CPSF6, RP11-277I20.2, CNTLN, ALG10B, PTEN, ARHGEF12, ZNF619, POLR1HASP, IGFL4, N4BP2, RLIMP1, AP3B2, MAP3K1, CCDC171, UTS2B, APPL1, RP11-536C10.3, HELB, MYORG,
FTO, PFN1P2, MTRFR, GAB3, ZNF107, TMEM182, XRN1, QKI, PRDM5, ANKEF1, UBXN7, UNC80, CC2D2B, SCART1, AFF1, N4BP2L2, RAD51D, SPATA6, KMT2C, RP5-1021I20.4, NCOR1, PSMD10P1, KALRN, ANKRD26, TMC2,
BRWD1, SYCP1, ZNF562, FOXN3, ANKLE1, MYO9A, RDH16, ELF2, SP3, DELEC1, MKLN1, AL023806.1, BMS1P1, KCNV1, LHFPL5, ACSM2A, AKR1B15, GS1-165B14.2, DNM3, DENND4C, ADAM32, HECTD2, FBXL3, MTND5P26, FAR2P2,
PPP4R3B, LECT2, ANGEL2, PHF20L1, LRRTM2, FBXL4, RFX3, ZNF506, RP11-47I22.4, RC3H2, NAALAD2, GPATCH2L, RP11-308D16.2, ZNF440, SNX13, TBL1XR1, CCDC144BP, CYB5R4, SLC35A3, ZNF680, MTND4P32, B3GAT1, GALR1, AC002543.2, DIP2C-AS1,
RP11-33B1.1, KLF12, CACUL1, CENPC, AC008072.1, KRABD5, MTCYBP32, ADAMTSL3, CCDC144A, DISC1, KCNJ13, GAB1, JAK2, TEX9, SRD5A1, MLLT10, PCMTD2, ABCC9, TTC34, VPS54, ZNF100, PROX1, RP11-231N9.1, SCAI, POC1B

Transcription factor: ZNF678 (zinc finger protein 678)
